# CERF complex

Organism: Homo sapiens
Source: Enrichr library Jensen COMPARTMENTS
Set type: proteins located in a subcellular compartment
Resource: http://compartments.jensenlab.org/

Genes (11):
ABCA1 ALX1 CECR2 CERT1 EYA1 LYZ MGAM NFATC2IP REM1 SIX1 SMARCA1
